developmental and epileptic encephalopathy 49
Caenorhabditis elegans, Alliance of Genome Resources disease annotations

A developmental and epileptic encephalopathy characterized by neonatal onset of seizures, global developmental delay with intellectual disability and lack of speech, hypotonia, spasticity, and coarse facial features that has material basis in homozygous or compound heterozygous mutation in the DENND5A gene on chromosome 11p15.

Identifier: DOID:0080441
Synonyms: DEE49; DENND5A-RELATED CONDITION; early infantile epileptic encephalopathy 49; EIEE49
Parent terms: is a early infantile epileptic encephalopathy; is a autosomal recessive disease; is a developmental and epileptic encephalopathy
Evidence codes: IEA electronic annotation

Associated genes (1):
- lst-6 (Lateral Signaling Target): implicated via orthology, IEA based on DENND5A (Hsa)
